Organism: Homo sapiens
Source: ChEA3 tissue library, colon
Content: genes co-expressed with the factor in samples of this tissue

Co-expressed genes (300):
KCNJ11, LSM11, FZD3, C1orf216, PRKX, BCL7A, EEF2, EEF1G, LRP8, TTL, DGCR5, ZNF286A, PTPRU, GNAZ, STOX1, KIAA1549, PFKM, SEMA4F, CSPG5, ZNRF3, SPTBN2, AC000095.9, CCDC187, CPSF2, NUP133,
CEP97, CEP78, VARS2, GTF2I, TYRO3, GINS3, RPL38P4, NAPG, BAMBI, ELF5, FAM234B, ZNF48, FOXK1, DUXAP9, PTK7, SRRM3, P2RX6P, TXNRD3, OXR1, ALKBH4, GNAT3, EPHX4, HLCS, VMA21, METTL16,
NOTUM, GTF2IRD1, HSPA4L, MTPAP, AXIN2, IMPDH2, ZNF584, BRF1, RPUSD4, RNF8, WDHD1, SAPCD2, RFC1, CCNB1IP1, AIF1L, BRD7, CR392000.1, SLC9A7, NEU3, CPOX, RPL7L1, SMIM45, TSPEAR, RPS4X, RP11-1378G18.1,
CBX8, DNA2, CAMK2N2, ZNF658B, PGAM5, DIS3L, RPL4, CDCA7L, ACTR3B, TMED8, EPHA1, CDCA4, CAMSAP1, CCP110, FZD7, EPOP, JAG2, KIF11, H2BC12L, DUSP9, IFNA1, CD36, GTF2IP5, THOC5, ABCA3,
RP11-496I2.5, IGFL2, FANCM, TMIE, TANC1, RPL12, MINDY2, PAFAH1B2, RGS9BP, ADCK2, RPLP0, UBE3C, PHKA1, DPF2, NUP205, RPL7A, AGO1, AC007326.9, DHX57, VPS37D, ELFN1, CBX2, PFN2, H2AC12, YEATS2,
DDB1, MAP6D1, MSH2, MSX2, CDAN1, ZC3H14, SOCS7, CEP152, RP11-723O4.6, XPO5, ZNF496, NKAPD1, WIPI2, RNF187, EXTL3, ARHGEF4, IFNA13, NUDT19, NEK2, GRHL3, REEP2, LRP3, LA16C-349E11.1, RRP1B, EIF4B,
FYTTD1, DCUN1D3, COA7, DDX50, PAXIP1, GRHL1, H2BP1, RTN4R, CCT6A, H2BC27P, NKX2-5, KLK7, NPM3, UHRF1, YY1, CCNF, CHEK1, BIRC5, CBFB, AUNIP, CCNB3, HEXIM2, ACTG1, TRAP1, RP11-659P15.2,
RPL22L1, SLC39A6, AD000091.3, MORN4, RPS24, KRT16, FAM169A, EPYC, POLR1B, ELP1, CHAF1B, NCAPD3, H1-2, ZNF121, RPS18, HABP4, DLGAP5, EHMT2, DFFA, PLXNA1, S100A5, EML5, GPR15, DDX19A, ESCO2,
KRT85, RTL10, CD109, AC073850.6, C1QL4, PPA1, H2AC7, KDM1A, USH1G, XPOTP1, DSTYK, HACD3, DDX21, MEX3D, RP11-85G20.2, RP11-815J4.7, TMEM64, RP11-411B10.8, PALS2, MCM8, NUP160, PACC1, ALKBH5, ADGRB2, RCL1,
CTC-518B2.8, NF2, PCGF6, RBM28, TYSND1, XXYLT1, RCBTB1, ZNF16, SUPT16H, ABCF2, CTD-2124B8.2, CLASP2, DPF1, POLR2M, ARID3C, RNF215, FOXK2, CCSAP, NOA1, RP11-565H13.3, EIF3L, WDR3, NAP1L1, LRRC8E, KLHL23,
SCML2, H2BC17, KDM2B, INHA, ALDH7A1, BAZ1B, KLHL7, TRIM65, KLHDC8A, PRDM12, PHTF1, MATCAP2, SUPV3L1, DNAJC9, C4orf46, ZNF639, FAM241B, IPO7, GEMIN2, NUP107, H1-4, FAM171A2, YPEL1, FANCE, SPAST,
H2AC11, RAD54L2, EXOC5, LA16C-60H5.7, WDR76, VKORC1L1, POU5F1B, H3C2, NCAPG2, USP37, TMA16P1, CKAP5, CTD-2192J16.17, TEX22, SPC24, CASTOR2, GINS1, RPL32P29, FOXRED2, FAM161A, RBBP4, SLBP, NT5M, MIMS3P, BEND3

Transcription factor: ZNF74 (zinc finger protein 74)
